Organism: Caenorhabditis elegans
Source: WormBase phenotype annotations

Genes whose perturbation gives this phenotype (1):
- ppk-1 (PIPK domain-containing protein): (RNAi) WBPaper00026850

Phenotype: no defecation cycle
Animals lack the stereotyped sequence of muscle contractions that result in defecation over a fixed time period compared to control.
Identifier: WBPhenotype:0000410
Parent terms: is a defecation cycle variant
